# SAGA complex (GO:0000124)

Organism: Saccharomyces cerevisiae
Source: YeastEnrichr library GO Cellular Component 2018
Set type: genes annotated to a Gene Ontology cellular component

Genes (20):
- SPT8 (SAGA complex subunit SPT8)
- HFI1 (Hfi1p)
- CHD1 (chromatin-remodeling ATPase CHD1)
- NGG1 (histone acetyltransferase NGG1)
- TRA1 (histone acetyltransferase TRA1)
- TAF5 (chromatin modification protein)
- TAF10 (Taf10p)
- SGF29 (Sgf29p)
- TAF6 (TATA-binding protein-associated factor TAF6)
- ADA2 (chromatin-binding transcription regulator ADA2)
- SPT20 (Spt20p)
- SGF11 (SAGA histone acetyltransferase complex subunit SGF11)
- SPT3 (transcriptional regulator SPT3)
- TAF9 (chromatin modification protein)
- UBP8 (ubiquitin-specific protease UBP8)
- SPT7 (SAGA histone acetyltransferase complex subunit SPT7)
- GCN5 (histone acetyltransferase GCN5)
- TAF12 (Taf12p)
- SGF73 (deubiquitination module subunit SGF73)
- SUS1 (Sus1p)
